Set: RNA biosynthetic process
Species: Homo sapiens
Database: Harmonizome dataset GO Biological Process Annotations 2023
Description: The chemical reactions and pathways resulting in the formation of RNA, ribonucleic acid, one of the two main type of nucleic acid, consisting of a long, unbranched macromolecule formed from ribonucleotides joined in 3',5'-phosphodiester linkage. Includes polymerization of ribonucleotide monomers. Refers not only to transcription but also to e.g. viral RNA replication. (Gene Ontology, GO_0032774)
Link: http://amigo.geneontology.org/amigo/term/GO_0032774
Set type: biological process
Association: gene-biological process associations from curated gene annotations
Measurement: association by literature curation

Genes (30):
ZFP36L2, PRIM2, TAF5, HELB, TAF13, RSF1, SMN1, TBPL2, TAF7, POLR2A, FOXE1, PRMT5, PRIM1, NKX2-1, POLA1, MTERF1, TCEA2, TAF10, SMARCA5, ZFP36L1, TAF12, TBPL1, TAF4, NAT14, SETX,
POLA2, NCOA6, TBP, ELL3, TAF6
